Organism: Arabidopsis thaliana
Source: Gene Ontology annotations
Aspect: biological process
Evidence codes: IMP mutant phenotype

Genes annotated directly (2):
- TOM3 (tobamovirus multiplication protein 3): acts upstream of or within, IMP PMID:11836427
- TOM1 (tobamovirus multiplication 1): acts upstream of or within, IMP PMID:8350399

GO term: viral replication complex formation and maintenance
The process of organizing and assembling viral replication proteins in preparation for viral replication.
Identifier: GO:0046786
Parent terms: is a viral process; part of viral genome replication
